Organism: Homo sapiens
Source: Enrichr library Jensen COMPARTMENTS
Set type: proteins located in a subcellular compartment
Resource: http://compartments.jensenlab.org/

Genes (89):
- ACTN1 (actinin alpha 1)
- ACTN2 (actinin alpha 2)
- ANPEP (alanyl aminopeptidase, membrane)
- ANXA13 (annexin A13)
- ANXA2 (annexin A2)
- AQP5 (aquaporin 5)
- ARHGAP1 (Rho GTPase activating protein 1)
- ARPC1A (actin related protein 2/3 complex subunit 1A)
- BBS2 (Bardet-Biedl syndrome 2)
- CACNA1D (calcium voltage-gated channel subunit alpha1 D)
- CALM1 (calmodulin 1)
- CALM2 (calmodulin 2)
- CALM3 (calmodulin 3)
- CD79A (CD79a molecule)
- CFP (complement factor properdin)
- CFTR (CF transmembrane conductance regulator)
- CGN (cingulin)
- DAB2 (DAB adaptor protein 2)
- DBN1 (drebrin 1)
- DMBT1 (deleted in malignant brain tumors 1)
- DMTN (dematin actin binding protein)
- ERMN (ermin)
- ESPN (espin)
- EZR (ezrin)
- FUT1 (fucosyltransferase 1 (H blood group))
- GNAT3 (G protein subunit alpha transducin 3)
- GRIK4 (glutamate ionotropic receptor kainate type subunit 4)
- GRIK5 (glutamate ionotropic receptor kainate type subunit 5)
- GSN (gelsolin)
- JCHAIN (joining chain of multimeric IgA and IgM)
- KCND2 (potassium voltage-gated channel subfamily D member 2)
- KCNK2 (potassium two pore domain channel subfamily K member 2)
- KRT19 (keratin 19)
- LGALS4 (galectin 4)
- LGALS7 (galectin 7)
- LGALS7B (galectin 7B)
- LRP8 (LDL receptor related protein 8)
- MAPRE3 (microtubule associated protein RP/EB family member 3)
- MGAM (maltase-glucoamylase)
- MUC12 (mucin 12, cell surface associated)
- MUC17 (mucin 17, cell surface associated)
- MYLK (myosin light chain kinase)
- MYO1A (myosin IA)
- MYO1B (myosin IB)
- MYO1D (myosin ID)
- MYO1E (myosin IE)
- MYO1F (myosin IF)
- MYO5B (myosin VB)
- MYO6 (myosin VI)
- MYO7A (myosin VIIA)
- MYO9B (myosin IXB)
- NDUFA6 (NADH:ubiquinone oxidoreductase subunit A6)
- NEXN (nexilin F-actin binding protein)
- NHERF2 (NHERF family PDZ scaffold protein 2)
- NT5M (5',3'-nucleotidase, mitochondrial)
- OSGEP (O-sialoglycoprotein endopeptidase)
- PDZK1 (PDZ domain containing 1)
- PIGR (polymeric immunoglobulin receptor)
- PLCB2 (phospholipase C beta 2)
- PLS1 (plastin 1)
- PPP1R12B (protein phosphatase 1 regulatory subunit 12B)
- PRICKLE1 (prickle planar cell polarity protein 1)
- PRICKLE2 (prickle planar cell polarity protein 2)
- PRICKLE3 (prickle planar cell polarity protein 3)
- RAB11A (RAB11A, member RAS oncogene family)
- RAB4A (RAB4A, member RAS oncogene family)
- RAB5A (RAB5A, member RAS oncogene family)
- RAI14 (retinoic acid induced 14)
- RNF20 (ring finger protein 20)
- RNPEP (arginyl aminopeptidase)
- SCIN (scinderin)
- SERPINB1 (serpin family B member 1)
- SLC11A2 (solute carrier family 11 member 2)
- SLC9A3 (solute carrier family 9 member A3)
- SPTBN1 (spectrin beta, non-erythrocytic 1)
- SVIL (supervillin)
- TACSTD2 (tumor associated calcium signal transducer 2)
- TGM3 (transglutaminase 3)
- TLX1NB (TLX1 neighbor)
- TPH1 (tryptophan hydroxylase 1)
- TRD-GTC9
- TRPM3 (transient receptor potential cation channel subfamily M member 3)
- TRPV2 (transient receptor potential cation channel subfamily V member 2)
- TRPV3 (transient receptor potential cation channel subfamily V member 3)
- TRPV4 (transient receptor potential cation channel subfamily V member 4)
- VANGL1 (VANGL planar cell polarity protein 1)
- VCL (vinculin)
- VLDLR (very low density lipoprotein receptor)
- XK (X-linked Kx blood group antigen, Kell and VPS13A binding protein)

Gene set: Terminal web
